# Central sleep apnea

Organism: Homo sapiens
Source: Human Phenotype Ontology gene annotations

Sleep apnea results from a temporary loss of the central drive to the muscles responsible for breathing.

Genes with this phenotype in their diseases (25):
- PRPS1 (phosphoribosyl pyrophosphate synthetase 1): X-linked intellectual disability-limb spasticity-retinal dystrophy-arginine vasopressin deficiency (ORPHA:423479, occasional)
- FGFR3 (fibroblast growth factor receptor 3): Achondroplasia (ORPHA:15, frequent)
- PLCB4 (phospholipase C beta 4): auriculocondylar syndrome 2B (OMIM:620458, 1/1)
- FBXO28 (F-box protein 28): developmental and epileptic encephalopathy 100 (OMIM:619777, 1/1)
- FEM1B (fem-1 homolog B): neurodevelopmental disorder with behavioral, ear, and skeletal abnormalities (OMIM:621263, 1/1)
- CACNA1I (calcium voltage-gated channel subunit alpha1 I): neurodevelopmental disorder with speech impairment and with or without seizures (OMIM:620114, 1/6)
- DOT1L (DOT1 like histone lysine methyltransferase): Nil-Deshwar neurodevelopmental syndrome (OMIM:621265, 1/1)
- KCNK3 (potassium two pore domain channel subfamily K member 3): developmental delay with sleep apnea (OMIM:621402, 7/8)
- COQ2 (coenzyme Q2, polyprenyltransferase): Multiple system atrophy, cerebellar type (ORPHA:227510, frequent); Multiple system atrophy, parkinsonian type (ORPHA:98933, frequent)
- CACNA1C (calcium voltage-gated channel subunit alpha1 C): neurodevelopmental disorder with hypotonia, language delay, and skeletal defects with or without seizures (OMIM:620029, 1/1)
- NGLY1 (N-glycanase 1): congenital disorder of deglycosylation 1 (OMIM:615273, 1/11)
- CDK13 (cyclin dependent kinase 13): congenital heart defects, dysmorphic facial features, and intellectual developmental disorder (OMIM:617360, 1/7)
- DKK1 (dickkopf Wnt signaling pathway inhibitor 1): Arnold-Chiari malformation type I (ORPHA:268882, occasional)
- NADK2 (NAD kinase 2, mitochondrial): Progressive encephalopathy with leukodystrophy due to DECR deficiency (ORPHA:431361, frequent)
- RET (ret proto-oncogene): Haddad syndrome (ORPHA:99803, very frequent)
- USP7 (ubiquitin specific peptidase 7): Hao-Fountain syndrome due to USP7 mutation (OMIM:616863)
- CCDC47 (coiled-coil domain containing 47): trichohepatoneurodevelopmental syndrome (OMIM:618268, 2/3)
- ASCL1 (achaete-scute family bHLH transcription factor 1): Haddad syndrome (ORPHA:99803, very frequent)
- PIGT (phosphatidylinositol glycan anchor biosynthesis class T): Intellectual disability-seizures-hypophosphatasia-ophthalmic-skeletal anomalies syndrome (ORPHA:369837, occasional)
- MAGEL2 (MAGE family member L2): Schaaf-Yang syndrome (ORPHA:398069, occasional)
- FLVCR1 (FLVCR choline and heme transporter 1): neurodevelopmental disorder with microcephaly, absent speech, and hypotonia (OMIM:621060, 1/1)
- LRPPRC (leucine rich pentatricopeptide repeat containing): Congenital lactic acidosis, Saguenay-Lac-Saint-Jean type (ORPHA:70472, occasional)
- SIM1 (SIM bHLH transcription factor 1): SIM1-related Prader-Willi-like syndrome (ORPHA:398079, occasional)
- ASCC3 (activating signal cointegrator 1 complex subunit 3): intellectual developmental disorder, autosomal recessive 81 (OMIM:620700, 1/11)
- PHOX2B (paired like homeobox 2B): Haddad syndrome (ORPHA:99803, very frequent)

Identifier: HP:0010536
Synonyms: Central sleep apnoea
Parent terms: is a Sleep apnea
